Disease: papillary thyroid carcinoma
Species: Homo sapiens
Database: Rat Genome Database disease ontology annotations
Description: A differentiated thyroid gland carcinoma that is characterized by the small mushroom shape of the tumor which has a stem attached to the epithelial layer and arises from the follicular cells of the thyroid gland.
Identifier: DOID:3969
Synonyms: familial nonmedullary thyroid cancer; nonmedullary thyroid carcinoma; NONMEDULLARY THYROID CARCINOMA, PAPILLARY; PACT; papillary carcinoma of the thyroid gland; papillary carcinoma of thyroid
Parent terms: is a differentiated high-grade thyroid carcinoma; is a papillary adenocarcinoma
Child terms with annotated genes: Thyroid Cancer, Nonmedullary, 4 (1); Thyroid Carcinoma, Nonmedullary 1 (8490); Thyroid Cancer, Nonmedullary, 5 (1)
Further genes annotated only to more specific terms: 8466
Evidence codes: EXP inferred from experiment; IAGP association of genotype and phenotype; IEP expression pattern; ISO sequence orthology; ISS sequence or structural similarity

Genes annotated directly (88):
- MIR411 (microRNA 411): EXP from CTD PMID:28030816
- MIR1247 (microRNA 1247): EXP from CTD PMID:28030816
- MIR376A1 (microRNA 376a-1): EXP from CTD PMID:28030816; ISO from CTD PMID:28030816
- CBX7 (chromobox 7): IEP PMID:18701502; ISO PMID:18701502
- MIR770 (microRNA 770): EXP from CTD PMID:28030816
- MIR409 (microRNA 409): EXP from CTD PMID:28030816
- CAMK2N1 (calcium/calmodulin dependent protein kinase II inhibitor 1): IEP PMID:23569218
- PALB2 (partner and localizer of BRCA2): IAGP from ClinVar PMID:25085752
- ZEB1 (zinc finger E-box binding homeobox 1): EXP from CTD PMID:28030816
- MIR496 (microRNA 496): EXP from CTD PMID:28030816
- BEGAIN (brain enriched guanylate kinase associated): EXP from CTD PMID:28030816
- MIR539 (microRNA 539): EXP from CTD PMID:28030816
- MIR494 (microRNA 494): EXP from CTD PMID:28030816
- DIO3OS (DIO3 opposite strand upstream RNA): EXP from CTD PMID:28030816
- TPM3 (tropomyosin 3): IEP PMID:28677753
- MIR487B (microRNA 487b): EXP from CTD PMID:28030816
- MIR493 (microRNA 493): EXP from CTD PMID:28030816
- XRCC1 (X-ray repair cross complementing 1): susceptibility, IAGP PMID:19286843
- CCND1 (cyclin D1): IEP PMID:28677753
- MIR412 (microRNA 412): EXP from CTD PMID:28030816
- MIR431 (microRNA 431): EXP from CTD PMID:28030816
- CCDC6 (coiled-coil domain containing 6): EXP from CTD PMID:28030816
- RAP1GAP (RAP1 GTPase activating protein): IEP PMID:19066305
- ATM (ATM serine/threonine kinase): susceptibility, IAGP PMID:19286843
- MIR323B (microRNA 323b): EXP from CTD PMID:28030816
- MIR1193 (microRNA 1193): EXP from CTD PMID:28030816
- MIR134 (microRNA 134): EXP from CTD PMID:28030816
- MIR656 (microRNA 656): EXP from CTD PMID:28030816
- MIR136 (microRNA 136): EXP from CTD PMID:28030816
- MIR376B (microRNA 376b): EXP from CTD PMID:28030816
- MIR410 (microRNA 410): EXP from CTD PMID:28030816
- MIR487A (microRNA 487a): EXP from CTD PMID:28030816
- SNAI2 (snail family transcriptional repressor 2): EXP from CTD PMID:28030816
- MIR432 (microRNA 432): EXP from CTD PMID:28030816
- BRCA1 (BRCA1 DNA repair associated): IAGP from ClinVar PMID:19491284
- PLAU (plasminogen activator, urokinase): severity, IEP PMID:22702340
- MIR543 (microRNA 543): EXP from CTD PMID:28030816
- MIR337 (microRNA 337): EXP from CTD PMID:28030816
- MIR379 (microRNA 379): EXP from CTD PMID:28030816
- PPP2R5C (protein phosphatase 2 regulatory subunit B'gamma): EXP from CTD PMID:28030816
- RUNX3 (RUNX family transcription factor 3): IEP PMID:25520863
- CDH1 (cadherin 1): IEP PMID:25520863
- MIR154 (microRNA 154): EXP from CTD PMID:28030816
- MIR370 (microRNA 370): EXP from CTD PMID:28030816
- MIR329-1 (microRNA 329-1): EXP from CTD PMID:28030816
- MIR889 (microRNA 889): EXP from CTD PMID:28030816
- CTNNB1 (catenin beta 1): IEP PMID:28677753 | disease progression, IEP PMID:29498921
- MIR495 (microRNA 495): EXP from CTD PMID:28030816
- MYC (MYC proto-oncogene, bHLH transcription factor): IEP PMID:28677753
- RXRG (retinoid X receptor gamma): IEP PMID:28677753
- CTR9 (CTR9 component of Paf1/RNA polymerase II complex): IAGP from ClinVar PMID:25741868
- RET (ret proto-oncogene): EXP from CTD PMID:28030816
- DIO3 (iodothyronine deiodinase 3): EXP from CTD PMID:28030816
- MIR1197 (microRNA 1197): EXP from CTD PMID:28030816
- DYNC1H1 (dynein cytoplasmic 1 heavy chain 1): EXP from CTD PMID:28030816
- BRD4 (bromodomain containing 4): IEP PMID:26707881
- MIR655 (microRNA 655): EXP from CTD PMID:28030816
- NKX2-1 (NK2 homeobox 1): EXP from CTD
- MIR381 (microRNA 381): EXP from CTD PMID:28030816
- MIR377 (microRNA 377): EXP from CTD PMID:28030816
- MIR654 (microRNA 654): EXP from CTD PMID:28030816
- WDR3 (WD repeat domain 3): susceptibility, IAGP PMID:20578902
- LEF1 (lymphoid enhancer binding factor 1): IEP PMID:28677753
- SNAI1 (snail family transcriptional repressor 1): EXP from CTD PMID:28030816
- KEAP1 (kelch like ECH associated protein 1): IAGP from ClinVar PMID:24138990
- MIR369 (microRNA 369): EXP from CTD PMID:28030816
- MIR299 (microRNA 299): EXP from CTD PMID:28030816
- MIR376C (microRNA 376c): EXP from CTD PMID:28030816
- MIR433 (microRNA 433): EXP from CTD PMID:28030816
- MIR323A (microRNA 323a): EXP from CTD PMID:28030816; ISO from CTD PMID:28030816
- MIR758 (microRNA 758): EXP from CTD PMID:28030816
- ZEB2 (zinc finger E-box binding homeobox 2): EXP from CTD PMID:28030816
- BRCA2 (BRCA2 DNA repair associated): IAGP from ClinVar PMID:15145354
- MIR485 (microRNA 485): EXP from CTD PMID:28030816
- MIR300 (microRNA 300): EXP from CTD PMID:28030816
- WARS1 (tryptophanyl-tRNA synthetase 1): EXP from CTD PMID:28030816
- DNMT3A (DNA methyltransferase 3 alpha): IAGP from ClinVar PMID:25741868
- BRAF (B-Raf proto-oncogene, serine/threonine kinase): EXP from CTD PMID:27222248; ISO PMID:31953036; ISS from MouseDO | onset, IAGP PMID:22702340
- MIR376A2 (microRNA 376a-2): EXP from CTD PMID:28030816
- DICER1 (dicer 1, ribonuclease III): IAGP from ClinVar PMID:17923214; IAGP from ClinVar PMID:21205968; IAGP from ClinVar PMID:22187960
- MIR127 (microRNA 127): EXP from CTD PMID:28030816
- LIG4 (DNA ligase 4): IAGP from ClinVar PMID:25741868
- MIR382 (microRNA 382): EXP from CTD PMID:28030816
- WDR20 (WD repeat domain 20): EXP from CTD PMID:28030816
- KMT2D (lysine methyltransferase 2D): IAGP PMID:32024448
- CAT (catalase): IEP PMID:20204550
- TP53 (tumor protein p53): susceptibility, IAGP PMID:19286843
- MIR380 (microRNA 380): EXP from CTD PMID:28030816
